Organism: Homo sapiens
Source: Gene Ontology annotations
Aspect: biological process
Evidence codes: IDA direct assay; IEA electronic annotation; IMP mutant phenotype; ISS sequence or structural similarity

Genes annotated directly (7):
- CCL28 (C-C motif chemokine ligand 28): involved in, IMP in interaction with taxon 5476 PMID:12538707
- GBP1 (guanylate binding protein 1): involved in, IDA PMID:31268602
- GBP2 (guanylate binding protein 2): involved in, ISS
- GBP3 (guanylate binding protein 3): involved in, ISS
- GBP5 (guanylate binding protein 5): involved in, ISS; IEA
- GBP7 (guanylate binding protein 7): involved in, ISS
- RNASE7 (ribonuclease A family member 7): involved in, IDA in interaction with taxon 1280 PMID:20180804; IDA in interaction with taxon 562 PMID:20180804

GO term: cytolysis in another organism
The killing by an organism of a cell in another organism by means of the rupture of cell membranes and the loss of cytoplasm.
Identifier: GO:0051715
Synonyms: cytolysis in other organism; cytolysis of cells of another organism
Parent terms: is a cytolysis; is a killing of cells of another organism
